MKL2
Homo sapiens, miEAA, miRTarBase mature

microRNAs (26):
hsa-miR-1256, hsa-miR-139-5p, hsa-miR-181a-2-3p, hsa-miR-183-5p, hsa-miR-190a-5p, hsa-miR-190b-5p, hsa-miR-192-5p, hsa-miR-19a-3p, hsa-miR-19b-3p, hsa-miR-215-5p, hsa-miR-29c-3p, hsa-miR-3145-3p, hsa-miR-3156-3p, hsa-miR-32-3p, hsa-miR-3671, hsa-miR-3688-3p, hsa-miR-3907, hsa-miR-4301, hsa-miR-4433a-5p, hsa-miR-4735-5p, hsa-miR-4762-5p, hsa-miR-5002-5p, hsa-miR-5588-3p, hsa-miR-607, hsa-miR-6715b-3p,
hsa-miR-8076
